Organism: Homo sapiens
Source: DISEASES (Jensen lab), knowledge channel; confidence from 1 to 5

Genes annotated directly: confidence 4, UniProtKB-KW (8):
ACTC1 CITED2 TBX20 MYH6 TLL1 GATA6 GATA4 NKX2-5

Further genes annotated to more specific terms (5):
- TXNL4A (thioredoxin like 4A)
- BCOR (BCL6 corepressor)
- SRCAP (Snf2 related CREBBP activator protein)
- TBX5 (T-box transcription factor 5)
- RECQL4 (RecQ like helicase 4)

Term: heart septal defect
Abnormalities in any part of the HEART SEPTUM resulting in abnormal communication between the left and the right chambers of the heart. The abnormal blood flow inside the heart may be caused by defects in the ATRIAL SEPTUM, the VENTRICULAR SEPTUM, or both.
Identifier: DOID:1681
Synonyms: cardiac septal defects; congenital heart septal defects; congenital septal defect of heart; heart septal defects; septal defect
Parent terms: is a congenital heart disease
Child terms with annotated genes: syndromic microphthalmia 2 (1); ventricular septal defect (1); atrial heart septal defect (11)
